# RP11-346C20.1

Organism: Homo sapiens
Source: miEAA, NPInter mature

microRNAs (1):
- hsa-miR-106a-3p
